# neuropeptide catabolic process

Organism: Mus musculus
Source: Gene Ontology annotations
Aspect: biological process
Evidence codes: IBA biological aspect of ancestor; IEA electronic annotation; ISO sequence orthology; ISS sequence or structural similarity

The chemical reactions and pathways resulting in the breakdown of neuropeptides. Neuropeptides are signaling peptides that travel across a synaptic junction.

Genes annotated directly (2):
- Ctsh (cathepsin H): involved in, ISS; IEA; ISO
- Lnpep (leucyl/cystinyl aminopeptidase): involved in, IBA; ISO

Further genes annotated to more specific terms (3):
- Ace (angiotensin I converting enzyme)
- Mme (membrane metallo endopeptidase)
- Ece1 (endothelin converting enzyme 1)

Identifier: GO:0010813
Parent terms: is a peptide catabolic process
Child terms with annotated genes: substance P catabolic process (3)
